microRNA set: Myocd
Species: Mus musculus
Database: miEAA, miRTarBase mature

microRNAs (1):
- mmu-miR-1a-3p
